Transcription factor: ARNTL (basic helix-loop-helix ARNT like 1)
Species: Homo sapiens
Database: ChEA3, ReMap ChIP-seq library
Content: genes near the strongest ChIP-seq peaks of the factor, merged over experiments

Putative targets (1454):
MT-ND3, MT-TR, MT-TG, MT-ND4L, MT-ND4, MT-CO3, MT-TH, MT-TS2, MT-TL2, MT-ND5, MT-ATP6, MT-ATP8, MT-TK, MT-CO2, MT-TD, MT-TS1, MT-CO1, MT-TY, MT-TC, MT-TN, MT-TA, MT-TW, MT-ND2, MT-TM, MT-TQ,
MT-TI, MT-ND1, MT-ND6, MT-TL1, MT-TE, MT-CYB, MT-TT, MT-RNR2, MT-TP, MT-TV, MT-RNR1, MT-TF, MIR6817, ACTB, CYTH3, MYBL2, DAGLB, KDELR2, USP42, MYBPC3, MIR633, RWDD2B, FSCN1, USP16, MMD2,
FBXL18, EIF3B, SNX8, TPST2, EIF2AK1, CRYBB1, SPI1, CRYBA4, SIX4, FOXK1, DEFB118, RNU6-218P, RNU6-534P, ZNF713, RN7SKP130, MROH1, LAPTM4A, MIR589, CERK, DNAAF2, LINC02063, FAM220A, NR1D1, UBC, MIR5188,
RAC1, MNAT1, PSEN1, LTN1, RNA5SP480, PPM1A, ERICD, TMX1, CHST12, RNF216-IT1, AGO2, MAFK, SMPD5, GARIN2, INTS1, CHRAC1, ZNF487, PVALEF, RN7SL851P, LMTK1, HMGN2, LINC02319, LINC00520, RNU6-927P, SLC25A19,
RNU7-193P, MYL12A, MRTFB, PTGDR, XYLB, MIR548AZ, DNAAF3, TBC1D22A, SNRPG, SEPTIN14, RNA5SP444, TRAPPC9, NUP85, RN7SKP73, SNORA80D, ANKRD61, BICD1, H2AZ2-DT, H2AZ2, MYOM1, LINC01816, AIMP2, PMS2, HMGXB4, SMG8,
MIR6846, RNU6-215P, TOM1, ID1, MIR3193, APOH, LPIN2, CLTC, TFAP4, IQCE, BRAT1, HGH1, EQTN, BHLHE40-AS1, BHLHE40, PTGR2, LHFPL7, MIAT, GDPD1, SNORD3J, TIMCC, RNA5SP229, RNU6-450P, COX16, SYT5,
SGSM1, RNU6ATAC30P, KCTD5, RNU7-92P, MIR1250, CLDN8, RNU2-51P, KIAA1671, RNU7-167P, C2orf15, BBC3, MGAT2, RPL36AL, GNA12, MDGA2, MYH9, RNA5SP309, SEMG2, FBXO4, POLE2, DEFB119, PTPN2, TSGA10, LIPT1, ERVK13-1,
RUNDC1, PTGES3L-AARSD1, PTGES3L, LINC02274, MIR612, SIX6, LINC00307, SBK2, RN7SL292P, RHOJ, VTI1B, IL36R, RAB31, RN7SL168P, MIOS, MYL12B, LINC02435, RIOX1, SOS2, OPLAH, RPL27, RNF216, ING1, MIR3190, C14orf39,
PALS1, MIR4657, COL28A1, ZFYVE1, HNRNPF, PRKCA, AKR1A1, C14orf93, RBIS, ZNF367, CA13, CARS2, USP41P, ZNF74, TNNI3, INTS15, RNU6-997P, KRTAP12-3, ARSA, LINC02204, AARSD1, SBK3, ZFAND2A, RNA5SP130, NEAT1,
SLC12A9-AS1, SERPINE1, RNU4ATAC, WIPI2, C10orf55, DAG1, KRTAP12-4, RNU6-908P, LY6K, KLHDC1, GML, WNT2B, PARP10, TYMSOS, SSPN, BHLHE41, RNU6-1127P, LINC01730, PURB, CCM2, CLEC7A, RNU6-993P, ADAMTS16, TYMS, RNU6-937P,
DHDDS, SPATC1, GNAL, RNA5SP386, IGLV6-57, RIMKLB, RBAK-RBAKDN, REXO2, LINC01399, CAMK2B, SEMG1, MIR5696, MIR3199-1, PITPNB, RNU7-55P, RNF149, PCLAF, TRIP4, PPP1R13L, SCARNA16, MIR6516, KPNA7, CIPC, TTC28-AS1, TPSD1,
ZEB1, POLR1G, GPRC5D-AS1, AGR3, PPIH, YDJC, MIR21, LINC01990, ZDHHC4, LINC02251, SEC14L5, SERHL2, MTHFD1, TFB1M, ADGRB1, FLCN, ZEB1-AS1, LINC01569, MSL1, KRTAP12-2, GRID2IP, MIF4GD, PKNOX1, SNHG20, SEC14L1,
NIFK, TSN, SCARB1, RN7SL77P, ZNF410, FBF1, KRTAP10-11, LINC02367, NRAP, TRIP6, MIR614, GRK3, LINC00452, RBAKDN, ACAP2, CASP7, RMDN2-AS1, LINC01446, AMPD1, AMZ1, PLAU, C22orf31, MIATNB, MLST8, RAET1G,
CNBD2, PCBP1-AS1, SUN1, PPL, RN7SL847P, DBI, C2orf76, MIR6070, RPS7, DDX18, CD27, RN7SL432P, MIR6875, CCDC116, GSDMC, CASKIN1, SEH1L, RIOK2, ULBP2, TMEM186, MAPK1, CD300C, PACSIN2, TRIM56, CA11,
TPSAB1, SLC1A5, IFI35, SPG21, RNU5E-7P, RNA5SP486, DBP, TEX21P, RPTOR, CASC17, RRP1, RNU6-1213P, RNU5E-4P, RNU5E-1, BRICD5, IP6K1, JRK, FER1L6, A2M, GAS5, COMMD10, ZBTB37, KREMEN1, OR13C7, OR4K5,
GGA3, MRPS7, HK2, IGLV11-55, HAS2, LMOD1, TIMM17A, FCMR, ITGB1, RNU6ATAC38P, RPL10L, PHKG1, ADAM20, MIR6088, PDP2, RNU5E-10P, KBTBD4, PGP, CCDC175, RIMOC1, LINC00636, TPD52L2, RN7SKP17, RNU7-77P, CYP11B1,
DGUOK, LINC00454, USP32, MYMX, LINC00662, TMEM184A, STX2, SLC52A2, UMPS, LINC02250, SCFD2, MARCHF10, RNU1-14P, RNU6-623P, RNF139-DT, RNF139, LINC00635, SNX31, SLC29A1, AP5S1, ARHGDIA, P4HB, ABCA8, TNPO2, MAP3K9,
CYP1B1-AS1, MIR3686, RNU7-134P, SIPA1L1, MIR625, CATSPERQ, HMGA2, PSAP, MIR3065, ZNF438, TRMT61B, ZNF790, GET4, TUBD1, YPEL5, LDLRAD4-AS1, ZNF345, PMM2, CLDND1, AGMO, TANC2, SHANK3, RPS6KB1, RNU6-225P, ARHGAP31-AS1,
M6PR, LINC02881, CMSS1, PDE6H, NBPF1, HAS2-AS1, KLRG1, PRDX1, RN7SL260P, PIP4P1, RASA3, DLGAP1-AS4, LRP5L, NAE1, LINC00494, AP5Z1, OR4K2, ANKRD40CL, AP3M2, DFFA, TEN1, TEN1-CDK3, CCDC9, PEX14, MDH1,
SNHG15, EIF4EBP2, ACOX1, RAI14, MIR5692B, ZNF853, TRIR, GET3, DDX5, MIR657, OGDH, RNU6-384P, SCAND1, MIR8059, GCC2, SIRT1, C1orf216, RRP7A, RN7SL811P, DENND2C, RITA1, RN7SL228P, GPR141, EPDR1, KRTAP10-10,
ABHD16B, GUCY2C, TMEM39A, POGLUT1, DDX54, MGA, L3HYPDH, JKAMP, CDC14A, LSM12, EXO5, LINC01800, CLEC2B, KLRF2, LINC01489, COPS7A, CEP95, SIMALR, ZNF583, RN7SKP80, LINC01714, SMAP2, CREM, GPRC5A, LINC00470,
TYW5, MED24, MMS19, CSTB, SCRT1, UBTD1, ALKBH1, SLIRP, RN7SL843P, CECR2, HES1, CD300LB, TTC9, RN7SL362P, PSMG3, MAIP1, DOK5, GTF2A1, KIF5B, SYBU, NIT1, PFDN2, STK25, LINC00525, GASAL1,
CRPPA, PSMG3-AS1, CEP192, SNORA9, APEX1, FBXL6, LINC00861, RPRD2, RNU6-158P, KIAA2013, KNDC1, TNRC18, G6PC3, OSGEP, NAMPT, MIR544B, CHKA, PNP, NDUFC2-KCTD14, IGLV4-60, CNPY2, ABRAXAS2, CHCHD2, NDUFC2, ALG3,
RNASEH1, NFIX, NPIPB15, RETREG3, RBAK, ATP13A4-AS1, PRR15, SCAP, SYN3, MED6, CDK15, CNPY3, RNU1-7P, RNF217, EEF1AKMT4-ECE2, MITD1, MRPL30, KRTAP10-9, RNASEH1-DT, MIR103A2, PHF14, ZNF582-DT, COLEC11, TFAM, RNF217-AS1,
LINC02120, ZNF316, ZNF582, TP53BP2, CHLSN, TUBG1, C8orf33, CDC42EP4, PIWIL3, SPINT2, HABP4, SLPI, MRPS17, NIPSNAP2, EXTL3, ZNF239, UMAD1, E2F5, PTCRA, CD27-AS1, PZP, ALS2, SUMO2, LINC02185, SMURF1,
FGFBP3, TAPBPL, FAM180B, LRRC66, CDKL1, SHANK2-AS1, RNU6-201P, TARS2, HUS1, NUP42, ZNF250, TPCN1, CYB5R3, ZNF516, DRC10, TACO1, KPNA2, CELF1, SNORA79, ARHGDIB, RNU1-73P, ZNF516-DT, PTPMT1, RGS9, RNY4P13,
CEP76, NDUFS3, GAS5-AS1, RN7SL448P, GPR15, MIR4526, RNU6-513P, LCE1B, GPNMB, ASAP1-IT2, RNU6-10P, CD163L1, RNU1-75P, BCAS3, RNU6-288P, RNU6-318P, TNNT1, AJUBA, ICA1, NPIPB2, SNX29, IGLV10-54, CD22, SPEF2, BRSK1,
ARFGEF2, ADCY8, CD163, HDDC2, PLEKHD1, RNA5SP40, ADRB2, LINC02186, PBOV1, CLIP3, LINC01873, PPIA, LY6E, TOGARAM1, IFT74-AS1, AQP9, ITGB4, ARHGAP39, ILDR1, TMEM14A, RNU6-1092P, PLD6, ODC1, SNORA80B, LINC02086,
MIR1224, SLC22A3, LY6E-DT, CASR, LINC02547, CHKB, RNU6ATAC9P, RSL1D1, RNU6-340P, HSPBAP1, PTPRF, CTDSP1, CHCHD6, VWA3B, MIR4656, GJD4, PNMA1, ACY3, MAPK8IP2, CARD11, RNA5SP490, HSPBP1, LINC01476, ITGB1-DT, CASC3,
PFN4, PLEKHG2, CSNK1G1, KLHL31, DHX40, MIR4660, GCGR, CPT1A, LINC02164, RNU6-12P, DPF1, HMOX1, COX4I2, SLC49A4, MIR4708, PTGIS, WDR4, NDUFV3, MT3, RN7SL598P, OR5K2, LINC01895, ABCA9-AS1, TNFRSF17, ANKH,
CORT, KRTAP7-1, MIR3939, SRRT, TMTC1, CDK14, RNU6-646P, CPVL, ARF4-AS1, GKN1, LCE1A, THEM6, EEF1AKMT2, A2M-AS1, SDF2L1, SRGAP3-AS4, OR4C6, MIR548H1, ACSM6, LINC00612, COLEC10, GRIN1, TNKS2, MIR4522, TNKS2-DT,
CEP19, ZNF252P-AS1, TRAPPC14, WSB1, ALDH6A1, LIN52, LINC01780, MIR4530, NAB2, ZSCAN2, SHANK1, LINC02310, APOBEC1, CEP43, RBFOX1, CDC25B, NEMP1, ATP9A, MPV17, GTF3C2-AS1, SSC4D, MIR217HG, ADNP2, MLKL, CENPB,
NUBP1, PDE12, ARF4, TBC1D17, ITGB3, LINC02322, GAL3ST4, PTCSC2, ARHGAP12, TTYH3, MACC1, MIR26B, PTGER2, E4F1, ZNF687, PCYOX1, RNF185-AS1, ADCK5, SLC29A4, FBLN7, THAP7-AS1, VASH1, RNU6-24P, CLEC11A, LINC01796,
MIR4658, THAP7, EXOSC4, ELFN1, HSP90AB1, SLC9A2, RNU7-6P, CWC15, RAB11FIP5, KDM4D, SCMH1, THSD7A, UBTF, THAP8, BAG1, VSX1, PAG1, RNU6-1081P, EIF4H, CHMP5, KLHL28, SERGEF, EFHD1, LINC01999, ZFP36,
WDR62, THRA, ZNF691, RPA3, NRAS, CPXM1, LRIG2, PNKP, PLOD1, GOSR1, MC1R, AKT1S1, SOX5-AS1, RNU6-347P, UBE2U, WFDC3, DNTTIP1, RNU7-130P, CBX3, RN7SL213P, GSAP, SECISBP2, RNA5SP391, PNPLA7, EID2,
RARA, ANAPC11, DAND5, MIR554, EID2B, RPL35A, CFAP251, NID1, TRIAP1, GATC, RNU7-38P, DNAH11, CDC6, BCAR4, RNU6-1097P, KRTAP12-1, MIR4487, NTN5, BBOX1-AS1, RNU6-233P, CYCS, RHBDD2, NUDCD3, LINC02289, PVT1,
UBAC1, CRY2, RN7SKP196, HNRNPA2B1, CDC123, RFFL, LYG1, SPATA42, NUDT5, MRPL41, WDR43, RHOT1, MIR124-1, TLR1, TLR6, RN7SL850P, ALYREF, MIR5047, PTOV1-AS2, RN7SL420P, KLRK1, BBS9, RN7SL683P, GRIFIN, MIR3162,
GPHB5, LINC01904, RNU6-1236P, FOXK2, RN7SL692P, EML4, MIR548BA, SNAP29, MYO1G, CDC42EP1, LCE1C, MIR339, MIR1204, FHL2, TMEM63C, IGF2BP2, ZNF12, VWA5B2, LINC02885, KLHDC9, BBOF1, MIR6847, SPRYD4, ENTPD5, ADCY3,
GPR157, RNU6-643P, ACAT2, C1QTNF4, MFAP5, LINC01176, SCARF2, LINC01584, AKNAD1, MERTK, RN7SL652P, SLC35G2, CA1, RSAD1, CD69, MIP, RDH11, ERCC6, PAN2, ABHD14A-ACY1, MIR4504, PRPF39, MIR3064, TBPL2, CCDC196,
NAA30, LINC00895, HIF1A, ATP5MGL, IL23A, LINC01925, PI4KA, ZDHHC11, RNU6-131P, PER1, RNA5SP278, SLC35F4, NTAQ1, APC, TREM1, RNMT, MIMS1, WDR88, HIF1A-AS1, TPSB2, MAP4K5, MIR4756, PCBP4, PDE6A, RN7SL606P,
BRD3, SOD2-OT1, SRL, USP36, HROB, RN7SL189P, DNAL1, P2RX6, GPC2, RN7SKP226, MAILR, EPB41L4A, KLF15, MIR590, ATAD2, LAMTOR4, STAG3, CLEC1A, YBX1, HAGH, TMEM200C, EPB41L4A-DT, TMEM53, BEST2, TUFT1,
ARMH1, RNA5SP99, LCE6A, DLGAP1-AS5, MIR3153, RNA5SP97, MYCBPAP, MATN3, SKP1, HAO2, TMEM270, RNU7-170P, ASPSCR1, NFX1, SLC11A1, BIRC2, TIMMDC1, PODNL1, FAHD1, CPNE7, HAO2-IT1, RAD51C, LINC02102, MIR4749, TPRKB,
PCAT1, FBXO32, TEX14, MIR4740, BAHCC1, QTRT2, LINC01815, MIR548O2, PSCA, SPEF1, RERG-IT1, SMC3, ZNF706, CKS2, SUPT7L, SNORD41, BCAS1, NFE2L3, CDHR4, AP1S1, RPLP1, ABHD14A, DCAF15, MIR124-1HG, SLC4A1AP,
MTNAP1, HEXIM2, SAV1, ZPLD1, ABHD12, CAMSAP1, LINC00839, TBX10, CYTH1, RN7SKP54, MIR557, TNRC6C, MIR6883, MARCHF8, LHFPL3, MTURN, RN7SL107P, LRATD2, PCBP3, COX6A1, PSMD4, SOD2, FAM120A2P, IARS1, PHACTR3,
M1AP, DUSP28, LRP6, LSM5, MIR4706, COQ10B, ABALON, AVL9, MIR4648, PCBP1, RNU4-13P, GPR135, SNORD83B, TP53I3, RNU6-310P, CA3, RNF185, MIR5190, KLF9, RNU6-781P, MIR4647, ADGRG1, MIR3928, KRTAP10-4, KRTAP10-6,
PTOV1-AS1, DHRS2, SNORA84, THUMPD3, MIR3651, RNU7-34P, RNF207, L2HGDH, DMAC2L, RDH12, SMCHD1, KLF16, KLRC4, SRGAP3, POMC, UBFD1, QRFPR, MATK, PAPLN, MIR548O, RNU6ATAC22P, ACTR10, MIR151A, SNORA26, RNU6-1126P,
MIR1285-2, MIR4662B, TCF25, RN7SL215P, RNU6-97P, SNORD83A, PPIEL, PTOV1, SHANK2-AS2, KLRC4-KLRK1, BLVRB, CENPA, SLC35F6, CST8, MIR920, MCHR1, MIR3909, NDUFB9, HM13-AS1, MIR4449, KCNJ8, KRTAP10-8, SUMF2, MIR3133, DRC9,
RNA5SP90, MIDEAS, PKIG, C22orf42, NPM1, DANCR, SPTBN4, EARS2, LMLN, RNU6-1077P, DGAT1, ZNF684, CYP27C1, KDM4E, TNFRSF11B, BCL2L1, MIR601, MIR938, MIR3912, GTF3C2, CDC50B, LYZL1, LINC01310, PPAT, EMSY,
ZBTB10, DCLRE1C, RLF, TATDN1, PAICS, VCF1, F11R, LINC01695, GPR146, ACY1, TYW2, MAP4K3, NOG, OR4S2, ABHD14B, EPCAM, RNU5E-6P, RN7SL757P, CCDC97, ALDH4A1, MARVELD1, HSF2, CECR9, ASPH, MIR4470,
RNASE2, PNPT1, HEXA-AS1, SRP54-AS1, SHQ1, RBM20, ERVH48-1, LRRC58, TRIM37, LDAH, ITGA2, TMEM191A, XRN2, CXCL6, AIMP1, MIR6069, RNU6-970P, RNF43, DCAF4, G3BP1, AIG1, NNT-AS1, CCNA2, PUS7, KRT7,
DNAAF11, RN7SL586P, RNU7-186P, KCTD16, GUCY1A2, OSER1, OSER1-DT, MPC2, LACTB2, XKR9, ZSWIM1, FAM76A, ZC3H6, YIPF5, HEXA, NNT, RPL22, THSD4, LINC00964, LINC01566, ATL2, RAB37, CNIH3, DTX2P1-UPK3BP1-PMS2P11, GPAA1,
RNU6-1003P, RN7SL369P, MARS2, SMYD1, PROK1, SRP54, GLUD1, SHLD2, FBXO34, SP2, CABS1, ZNF395, RN7SL39P, TBC1D22A-AS1, SNORD43, SLC35B2, SCN5A, NEURL1, MCU, FKBP9, PPP1R36, RN7SL63P, RNU6-1029P, LINC01562, RNF11,
DCAF6, LINC00592, TTC27, CPN2, ISOC2, S100A6, LINC02874, ACOT8, ZSWIM3, ITLN2, PLAA, RNU1-146P, CDPF1, RN7SL800P, RETNLB, NELFCD, SLC6A15, KRTAP10-7, GNAI1, ZDHHC23, METTL17, AATBC, RAD51D, BCL7A, MT2A,
PSMA3, RAN, PLEKHM3, FNDC8, FOXN2, LINC01644, MN1, EIF3A, SNORA19, STARD3NL, WWC2-AS1, CRKL, LINC01637, BTG4, NUMBL, MTRNR2L1, TRIB3, AMMECR1L, GPRC5D, LEPROTL1, RN7SL736P, G6PC1, PSD4, RPL3, DORIP1,
STAC, RNU6-333P, RN7SL543P, CLIP4, LINC01017, POM121L12, ATOX1, LINC02478, SLC25A38, LINC02902, MIR3155A, TMEM248, IFT74, RN7SL34P, SNORA70H, AQP3, EIF4G2, DOK7, PISD, GADD45GIP1, SERTAD3, LINC00051, DNAJC8, ATP5IF1, PIGR,
UBE2R2, MAG, RNU7-174P, PRELID3A, RNU6-1168P, MIR34B, SFRP5, SNRPB, TATDN2, ACTBL2, CSTPP1, UNC93B1, MRPS24, ALDH3B1, LBR, RNU6-875P, MEIG1, RNA5SP396, CHN2, SLC20A1, THRB, RNVU1-34, RNU1-52P, RNU1-108P, FOSB,
TSNARE1, LINC02437, MIR202, TENT4A, CSTA, ANAPC1, SUCO, TENT5B, ZNF45, SLC35D2, NUDT8, RPL18, UPK3A, MIR34C, MIR4653, MIR202HG, MIR4477B, RN7SL594P, ABHD2, ANAPC16, INKA1, LINCMD1, DRAIC, WWP1, ERP27,
EZH1, ZNF16, KLRF1, ZBTB25, ZBTB1, AKAP5, MIR548AA1, LINC01754, LTV1, SPHK2, CTHRC1, RNY1P9, RNU6-907P, LINC00028, TUBB3, URGCP-MRPS24, RUFY2, NCALD, MIR5680, DEFB116, NRIP3, OSBP, WDR26, RNU6-1045P, TFR2,
RTN4R, ASB13, ABI3, PRICKLE2
